Organism: Mus musculus
Source: Gene Ontology annotations
Aspect: molecular function
Evidence codes: IBA biological aspect of ancestor; IDA direct assay; IEA electronic annotation; IMP mutant phenotype; ISO sequence orthology; ISS sequence or structural similarity

Genes annotated directly (9):
- Apoa1 (apolipoprotein A-I): enables, IDA PMID:8049247
- Ldlr: enables, IBA
- Cd36 (CD36 molecule): enables, IEA; ISO
- Apoe (apolipoprotein E): enables, IDA PMID:11553788
- Mapt (microtubule-associated protein tau): enables, ISO
- Trem2 (triggering receptor expressed on myeloid cells 2): enables, IEA; ISO
- Gpihbp1 (GPI-anchored HDL-binding protein 1): enables, IMP PMID:17403372; ISO
- Cdh13 (cadherin 13): enables, IEA; ISO
- Lpl: enables, ISS; IEA; ISO

Further genes annotated to more specific terms (21):
- Lipc (lipase C, hepatic type)
- Vldlr
- Pon1 (paraoxonase 1)
- Stab2 (stabilin 2)
- Scarb1 (scavenger receptor class B, member 1)
- Lrp8
- Colec12 (collectin sub-family member 12)
- Abca1 (ATP-binding cassette, sub-family A member 1)
- Crp (C-reactive protein, pentraxin-related)
- Pcsk9 (proprotein convertase subtilisin/kexin type 9)
- Thbs1 (thrombospondin 1)
- Apoa2 (apolipoprotein A-II)
- Sorl1 (sortilin-related receptor, LDLR class A repeats-containing)
- Samd1 (sterile alpha motif domain containing 1)
- Msr1 (macrophage scavenger receptor 1)
- Ihh (Indian hedgehog)
- Stab1 (stabilin 1)
- Lsr
- Hspd1 (heat shock protein 1 (chaperonin))
- Pltp (phospholipid transfer protein)
- Scarf1 (scavenger receptor class F, member 1)

GO term: lipoprotein particle binding
Binding to a lipoprotein particle. A lipoprotein particle, also known as a lipoprotein, is a clathrate complex consisting of a lipid enwrapped in a protein host without covalent binding in such a way that the complex has a hydrophilic outer surface consisting of all the protein and the polar ends of any phospholipids.
Identifier: GO:0071813
Synonyms: plasma lipoprotein particle binding
Parent terms: is a protein-lipid complex binding
Child terms with annotated genes: high-density lipoprotein particle binding (11); low-density lipoprotein particle binding (18); very-low-density lipoprotein particle binding (5); chylomicron binding (2)
